Gene set: DG(14:1n5/0:0/20:4n6)
Species: Homo sapiens
Database: Harmonizome dataset HMDB Metabolites of Enzymes
Link: http://www.hmdb.ca/metabolites/HMDB56146
Set type: metabolite
Association: protein-metabolite associations by manual literature curation
Measurement: association by literature curation

Genes (108):
- PLCH2 (phospholipase C eta 2)
- CDS2 (CDP-diacylglycerol synthase 2)
- CDC42BPG (CDC42 binding protein kinase gamma)
- CEL (carboxyl ester lipase)
- AWAT1 (acyl-CoA wax alcohol acyltransferase 1)
- KSR2 (kinase suppressor of ras 2)
- PLPP2 (phospholipid phosphatase 2)
- VAV3 (vav guanine nucleotide exchange factor 3)
- PRKCZ (protein kinase C zeta)
- MYO9B (myosin IXB)
- PLCE1 (phospholipase C epsilon 1)
- PRKCD (protein kinase C delta)
- RASGRP4 (RAS guanyl releasing protein 4)
- LIPF (lipase F, gastric type)
- CIT (citron rho-interacting serine/threonine kinase)
- PLEKHM3 (pleckstrin homology domain containing M3)
- PLCB3 (phospholipase C beta 3)
- PRKCB (protein kinase C beta)
- DGAT2 (diacylglycerol O-acyltransferase 2)
- DGKI (diacylglycerol kinase iota)
- ARAF (A-Raf proto-oncogene, serine/threonine kinase)
- TRPC3 (transient receptor potential cation channel subfamily C member 3)
- PLCD1 (phospholipase C delta 1)
- DGKH (diacylglycerol kinase eta)
- LIPG (lipase G, endothelial type)
- PNPLA3 (patatin like domain 3, 1-acylglycerol-3-phosphate O-acyltransferase)
- DEF8 (differentially expressed in FDCP 8 homolog)
- PRKD3 (protein kinase D3)
- DGKA (diacylglycerol kinase alpha)
- RASSF1 (Ras association domain family member 1)
- DGKQ (diacylglycerol kinase theta)
- ARHGEF28 (Rho guanine nucleotide exchange factor 28)
- GAL3ST1 (galactose-3-O-sulfotransferase 1)
- DGKD (diacylglycerol kinase delta)
- LIPE (lipase E, hormone sensitive type)
- PLCG2 (phospholipase C gamma 2)
- ROCK2 (Rho associated coiled-coil containing protein kinase 2)
- PRKCQ (protein kinase C theta)
- PNPLA4 (patatin like domain 4, phospholipase and triacylglycerol lipase)
- SGMS1 (sphingomyelin synthase 1)
- ARHGAP45 (Rho GTPase activating protein 45)
- DAGLA (diacylglycerol lipase alpha)
- PLCB2 (phospholipase C beta 2)
- PRKD2 (protein kinase D2)
- PCYT1A (phosphate cytidylyltransferase 1A, choline)
- MOGAT3 (monoacylglycerol O-acyltransferase 3)
- MOGAT2 (monoacylglycerol O-acyltransferase 2)
- CDS1 (CDP-diacylglycerol synthase 1)
- PGS1 (phosphatidylglycerophosphate synthase 1)
- PLCD4 (phospholipase C delta 4)
- TNS2 (tensin 2)
- PRKCA (protein kinase C alpha)
- CDIPT (CDP-diacylglycerol--inositol 3-phosphatidyltransferase)
- VAV2 (vav guanine nucleotide exchange factor 2)
- LPL (lipoprotein lipase)
- UNC13A (unc-13 homolog A)
- MOGAT1 (monoacylglycerol O-acyltransferase 1)
- PRKD1 (protein kinase D1)
- PNPLA2 (patatin like domain 2, triacylglycerol lipase)
- PNLIPRP2 (pancreatic lipase related protein 2 (gene/pseudogene))
- ARHGAP29 (Rho GTPase activating protein 29)
- PRKCE (protein kinase C epsilon)
- CDC42BPA (CDC42 binding protein kinase alpha)
- DGAT1 (diacylglycerol O-acyltransferase 1)
- AKAP13 (A-kinase anchoring protein 13)
- BRAF (B-Raf proto-oncogene, serine/threonine kinase)
- RASGRP1 (RAS guanyl releasing protein 1)
- TRPC7 (transient receptor potential cation channel subfamily C member 7)
- RAPGEF2 (Rap guanine nucleotide exchange factor 2)
- DAGLB (diacylglycerol lipase beta)
- TRPC6 (transient receptor potential cation channel subfamily C member 6)
- ROCK1 (Rho associated coiled-coil containing protein kinase 1)
- CDC42BPB (CDC42 binding protein kinase beta)
- DGKE (diacylglycerol kinase epsilon)
- PLPP1 (phospholipid phosphatase 1)
- RAF1 (Raf-1 proto-oncogene, serine/threonine kinase)
- ARHGEF2 (Rho/Rac guanine nucleotide exchange factor 2)
- PLCB4 (phospholipase C beta 4)
- AGK (acylglycerol kinase)
- PNLIPRP3 (pancreatic lipase related protein 3)
- RASGRP2 (RAS guanyl releasing protein 2)
- PNLIPRP1 (pancreatic lipase related protein 1)
- PLCB1 (phospholipase C beta 1)
- PLCG1 (phospholipase C gamma 1)
- PLCH1 (phospholipase C eta 1)
- PLCZ1 (phospholipase C zeta 1)
- PLPP3 (phospholipid phosphatase 3)
- CHPT1 (choline phosphotransferase 1)
- PITPNM1 (phosphatidylinositol transfer protein membrane associated 1)
- STAC3 (SH3 and cysteine rich domain 3)
- DGAT2L6 (diacylglycerol O-acyltransferase 2 like 6)
- SLC27A1 (solute carrier family 27 member 1)
- LIPC (lipase C, hepatic type)
- DGKB (diacylglycerol kinase beta)
- UNC13C (unc-13 homolog C)
- PLEKHM1 (pleckstrin homology and RUN domain containing M1)
- SGMS2 (sphingomyelin synthase 2)
- PRKCH (protein kinase C eta)
- DGKK (diacylglycerol kinase kappa)
- PLCD3 (phospholipase C delta 3)
- PNLIP (pancreatic lipase)
- DGKG (diacylglycerol kinase gamma)
- PRKCI (protein kinase C iota)
- AWAT2 (acyl-CoA wax alcohol acyltransferase 2)
- KSR1 (kinase suppressor of ras 1)
- PRKCG (protein kinase C gamma)
- UNC13B (unc-13 homolog B)
- GMIP (GEM interacting protein)
